Organism: Homo sapiens
Source: GTRD 20.06 (part 1 of 9)
Method: at least one ChIP-seq meta-cluster of the factor in the promoter, -1000 to +100 bp from the transcription start site

Bound genes (24924):
IRF7, ZNF565, KCTD1, CARD8-AS1, ENSG00000262703, EXOSC8, RNU6-1114P, RNU6-94P, KIF27, RN7SL357P, AKTIP, RN7SL784P, ENSG00000232467, TTBK1, INSYN2A, FOXD1, ENSG00000271894, PHRF1, MYLK3, RNU6-1167P, GSR, LIMS1, SLC12A9-AS1, ITPR2, TMEM132A,
H3P3, SORBS2, OR5B21, AC010273.3, IKBKB-DT, SPCS3-AS1, RTP1, LINC02024, RUFY1, MIR548H2, MYH14, AP003500.1, SLC22A24, MRNIP, AK2, MYBPHL, KIAA1191, TGFBR2, HIRIP3, ENSG00000264174, RBBP8NL, ODF2-AS1, KLLN, RNU6-1296P, LINC01353,
H3C4, TLCD2, CLEC2A, CFAP184, VTI1A, FAM120AOS, ARHGAP32, ENSG00000250519, MMP25, MIR3945, ENSG00000250243, PVALEF, PAK1, ORM2, ARSG, CDC42BPA, METTL16, GALNT18, AP001063.1, C19orf48P, LTBP2, ZBTB16, RTEL1, CD83, CRTAP,
TXNDC9, ENSG00000283269, ROR2, IPO9, LINC03019, MIR601, FOXK2, VPREB1, LOC124903031, SOX9-AS1, SLC25A29, NEU3, ENSG00000226773, TTLL3, USP28, RASGRF1, ANKRD1, AGPS-DT, MAGI3, SBF2-AS1, ENSG00000271680, GPR18, ADGRL3, LINC01287, MAP3K4-AS1,
PAGR1, RAB7B, PRKAR1B-AS1, NUPR1, RBBP5, LYSMD3, POLR1H, CIDEB, MEX3A, CREB3, EP300-AS1, PBK, MAP2K1, ENSG00000272662, SEPTIN7P12, NAV2, ENSG00000239828, ENSG00000236229, YTHDF1P1, RPS3A, ENSG00000270234, ENSG00000278951, NEUROG2, ACTR6P1, AC005383.1,
PREB, NDUFS3, SLC16A14, RNU4-54P, AP001178.1, ENSG00000269014, LINC01293, DMRT2, RNU6-12P, METTL4, RNU6-285P, ENSG00000229390, SPATC1, WNT5B, ZNF232, GPAT4, FADS1, EAF2, LINC02900, GRID2, AIRN, ENSG00000238021, LOC105374971, BST1, SND1,
KIAA1328, ENSG00000004866, FSTL3, AMDHD1, ZNF583, RUFY2, LINC02576, BOLA1, AC026353.1, AC027801.1, ALDH3A2, DOCK8, ACTA2, AC069120.1, SHLD2, ENSG00000233723, TULP3, RIOX2, SGSM3, ECD, TBX3-AS1, ENSG00000255899, TDP2, PRKCZ-DT, PTGER1,
AC008906.2, NAALADL2, SEMA6A, EPHB3, RPL10P11, NUDT2, CRTAM, UBE2J1, GOLGA1, LINC02965, SSBP2, PAIP2, NRP2, DDX56, FRG1HP, STRC, ENSG00000213297, SUPV3L1, ENSG00000258230, AP000721.2, SLIRP, HOXB3, GLB1, AC103739.1, ENSG00000260910,
CYP2D6, METTL24, R3HDML, HIGD1A, SPATA24, NOXO1, PRSS30P, SAXO2, TAF5L, CYP51A1, IDH3G, RNLS, SMARCC1, GPX1, SEC14L1, ENSG00000269243, ENSG00000229582, ARIH2, LYAR, RNU5B-1, ENSG00000266984, EIF5AP2, THOC7, SNX8, DENND4C,
TONSL, ENSG00000280266, CAPG, ZFYVE16, GSG1, PACS2, SIX3, ENSG00000228839, RXRB, PRR5L, ENSG00000199691, EEF1D, H3P33, MIR141, PRR19, TM4SF1-AS1, ZPR1, COX6A1, AC010504.1, FOLR1, AC105935.1, BAIAP2-DT, SANBR, POU2F1, OXLD1,
LINC01843, UBR5, H2BC15, AC089984.1, LEPROTL1, ENSG00000235297, RASL10A, AC026470.2, MCM10, MAP2K5-DT, RNF19A, METTL8, ANKRD11, ZNF576, ADPGK, ENSG00000235021, DEPDC7, ENSG00000273497, FLVCR1, IRAK3, SRCAP-AS1, ENSG00000245468, KIF11, ADGRG1, NUP153,
SERAC1, PLCL1, ENSG00000280717, GON4L, ENSG00000277072, UBE2G2, AKIP1, VIPAS39, C1QTNF4, ENSG00000257507, RNU6-784P, ENSG00000223117, AL671710.1, LOC124906379, RNF151, GALT, SMNDC1, TIA1, ZMAT1, LINC02015, ACAD11, SSR2, C1orf167-AS1, MCM4, ENSG00000255331,
MTHFD2, GXYLT1, PSMA7, LINC01444, VPS33B, ENSG00000265815, LOC124900291, AC005863.1, NEK11, PARD3B, NME5, DSCR10, LOC124900559, ADSS2, CINP, TIPE1, PEX5, DDX46, ENSG00000230658, ZDHHC13, SYT9, KIF13B, CCDC88A, TRIM50, ENSG00000259652,
CCDC88C, ALG14, PPP2R5B, ENSG00000227436, GCN1, MIR6832, HAUS8, STEAP3, DUSP21, AC138028.3, TMX3, RPS3, PANK3, BTC, CLN6, ACSM5, ENSG00000267751, PATL1, LINC00339, HEPH, AC087362.1, TMEM255B, CFAP74, ENSG00000265758, EPCIP,
SPTBN2, RNU6-1218P, MIR1273C, KCNH7-AS1, PLCB3, SLC25A14, MIR4470, LOC105274304, HSPB3, TTPA, OSGIN1, AC010223.1, ANKRD13C, POU2AF1, FBXO28, ARMC5, ZBED5-AS1, WWP2, KPNA1, PIK3CD, PCDHA4, GPBP1L1, DPM1, CTSS, PAQR8,
PRDM9, AL158817.1, ZNF687-AS1, SACK1A, LPCAT2, MIR9-1, ZNF519, ITPRIPL2, LOC124905119, CHAMP1, ZNF737, ARLN, NDUFA1, SNTB1, ENSG00000227854, PYCR2, TKFC, AC022447.2, ATCAY, PAXIP1-DT, RNU1-20P, TGFB3, STXBP5, TAF4, ARL17A,
ZDHHC14, RAVER1, WFDC3, RN7SL518P, ENSG00000278895, HLA-DPB1, MOB3B, APPBP2, ANPEP, MIR759, DYNLL1, NPNT, MORF4L2, PPP1R14B-AS1, AC072062.1, CFAP221, BNIP3, ANKLE2, SOX6, FARS2, LOC124900227, CKS2, FAH, LOC105379109, GABPA,
C19orf47, IREB2, CIB3, ENSG00000233933, PEX6, SCARNA18, HPCA, ENSG00000226209, HDAC5, MTMR9LP, SYK, TRIP4, AP001439.1, PIK3R2, CPTP, PPP2R2B, FAM222B, AL160035.1, CFI, SPAST, ZBTB6, NKRF, ENSG00000255471, CORO7-PAM16, VSIR,
AL158151.3, ENSG00000253320, DNAJC28, ENSG00000213667, AC010198.1, CFAP96, INTS6L-AS1, AC110603.1, TPGS2, ENSG00000233018, AC132872.1, AC091045.1, IKZF5, ENSG00000229289, ENSG00000262001, H4C8, AC092818.1, TOM1L2, TUBGCP2, RBBP8, BPIFB3, HLA-DMA, LINC01781, ECM1, UNC50,
AC022098.4, AL807752.3, XPR1, AC023790.2, ATP8B1-AS1, GLIPR2, AC069503.3, AC009107.1, RFX2, HMGCR, CPNE7, ATOSB, SSTR5-AS1, SLC25A44, ALDH1A3, PROSER1, PCNP, GAS2L2, ENSG00000214283, CORO6, TSHZ2, MRPL39, FOCAD-AS1, AC123912.2, RASGEF1A,
LIPA, MADD, SMAGP, CETN3-AS1, ENSG00000234476, FAM131A, LAMP5, AL121904.1, ENSG00000235497, PPM1A, PRSS23, ENSG00000256292, AC132872.2, ENSG00000229497, VPS29, RNU6-1299P, EGR1, SH2B2, CTDSP2, KBTBD6, BMS1P3, PCSK7, SLC38A8, PNPLA8, GGNBP2,
KCNJ5-AS1, AC018450.2, F11, LOC101060067, ZNF726, AC012676.4, C2orf80, AL353803.2, ENSG00000270342, OAS3, AL353597.1, OVOL1, RRP15, DPAGT1, FETUB, SPTSSB, ACOT9, RASAL2, AL121845.4, ZCCHC18, SLC5A4-AS1, ZNF322, HLX, AP003086.1, RAI1,
FZR1, SCAT1, TCP11L1, POMGNT1, NLRP4, AQP4-AS1, ENSG00000244361, TSPAN16, AC079171.1, FOLR1-AS1, MBNL1, PDZD11, AC026785.3, UVRAG, HLA-L, ZNF692, STEAP2-AS1, ENSG00000237753, NPAT, GDE1, OXSR1, ZNF721, PVALB, AC138466.1, PPM1B,
DOP1B, VEZF1, RPL36AL, WIZ, ENSG00000142539, OGDH, ITPA, PLA2G4A, SLC25A32, ING3, DDX5, ENSG00000262810, ENSG00000253720, GUCY2D, ENSG00000248538, RPRML, BLNK, RNU2-63P, NCAPD3, PCK1, AC006372.2, MAGI1, ATP1A3, LENG8-AS1, CTBP1-DT,
ATM, LHFPL5, GIGYF1, COMMD6, FBXO43, MIR4322, FCHO1, GDAP1, COX4I1, GREB1L-DT, FNDC8, AC074011.1, MIR3908, H1-3, AC022784.6, AC084018.1, AP000894.4, MYO3A, AC245884.8, GALNT10, HSD17B1-AS1, RNU4-40P, RFX7, RPS2P31, CHIA,
CDK2AP1, SFXN1, ENSG00000259418, NKIRAS1, AC073912.1, CENPI, MYL6B-AS1, RNF157-AS1, HADHA, AL049794.2, MIR155HG, THEMIS2, ENSG00000228600, AKR1C3, ENSG00000225885, TSPAN10, AC034229.3, GET1, ENSG00000266486, AC090844.2, STRN3, PALS1, CHST8, XKR6, IRS2,
LINC00216, VARS2, TBC1D9-AS1, PRKAB1-AS1, RNF217, RNA5SP221, TMEM125, MINDY4, CACNA1D, LOC101927259, PRKCA, NFIL3, OR7E47P, RPL5P25, COIL, ENSG00000232022, GLOD4, ENSG00000280022, GVQW3, HAS1, KIAA1671, AC112236.2, LYL1, ENSG00000255563, ENSG00000228350,
ENSG00000182912, THOC5, OTUD6B, SSRP1, SNCG, LDLRAD2, AL158825.2, NACC2, CT70, GUSBP11, AL451085.1, HAUS7, ZRSR2, PRKAB1, AC087393.2, ENSG00000260093, KCTD4, SORL1, HMGB1P7, PPP4R3B-DT, LRWD1, ABRAXAS1P1, C1orf226, RNA5SP429, CTHRC1,
AC009163.7, AC107976.1, ENSG00000230562, AL512625.2, MIR532, RNU6-1131P, AL672277.1, PPP2R2C, ISY1-RAB43, ENSG00000274245, DYNLT3, ZFAND3-DT, MIR9-3HG, BACC1, EIF6, ENSG00000258941, RNU6-1191P, SARAF, OTULINL, CA6, LILRB1, USP8, SERPINA4, MIR596, ENSG00000273961,
ALS2, GFOD3P, LZTR1, LINC00881, SNORA19, HIVEP3, GPR107, LOC107986448, FHIT, ENSG00000228393, MRPL52, P4HB, AP000547.3, KRABD3, PLOD1, NISCH, KLRC2, ENSG00000249898, AC078883.2, ZNF239, AL360270.3, TMEM222, MTCO1P5, SRPK2P1, ENSG00000271078,
NFKBID, LOC101928924, GPR78, FTLP12, GOLIM4, DIDO1, C5orf24, MRI1, ABTB2, AC005746.2, IKBKB, FAM20A, ENSG00000273677, FAM135A-AS1, GRIN2A, ENSG00000220871, AC055811.3, ARF5, CD82, AC032011.1, HMGCL, BIN1, GSS, SYMPK, TMEM63C,
BTBD3, ENSG00000279794, PRIMA1, TRAJ7, DOC2B, ARL5C, AL139099.1, AL592430.2, GPS2P2, ENSG00000265690, SIRT1, UBE2D1, ANKHD1-DT, PLPP7, ENSG00000279001, MRPS31P1, NEDD4L, EEF1GP7, LOC124904917, PACSIN2, PSMA8, ENSG00000283485, ARHGAP26-AS1, UBE2E1, PFKL,
GCFC2, AC005828.4, RPL6, SPINK5, ATP1B3, GNG7, FBXL16, ENSG00000266448, HAUS5, ENSG00000215006, ASAP2, NIBAN1, RN7SL178P, SKI, SNORD95, CNTFR-AS1, AL136376.1, BTG2-DT, LOC646548, ENSG00000263293, TUBA1C, EMC1, RNVU1-26, SIGLEC10, RPL12,
AL117335.1, RPAIN, ENSG00000271200, MIR4638, LINC01097, ZNF706, U62631.1, AFMID, MLF1, SLC27A1, TIMM10, DDX19A-DT, UIMC1, LOC100287840, ENSG00000257407, MT-TN, ADGRL1, AC010632.1, ENSG00000261448, ENSG00000116957, ENSG00000253394, MTCYBP28, ABI1, MT-TC, TCEAL5,
GABRA6, ENSG00000259425, ENSG00000213003, FGD5-AS1, CDH18, RPS9, ENSG00000226028, AL049775.2, ADAMTS4, LRRC4B, TFEB, CCDC43, ENSG00000248350, ZNF334, UNC5D, BLACAT1, PLXNB1, UPF3B, PPP1R13B-DT, ENSG00000232916, SPOCD1, SLC25A25, HSD3B7, ENSG00000223519, FMC1,
TST, URGCP, MIR4449, ORMDL3, PANX1, ENSG00000254363, AL020996.1, FAM3B, SNRPB2, GPAA1, ENSG00000228548, ANKRD20A5P, THOC2, ADAM18, AL133372.2, RNU2-11P, HMGB3P15, BAIAP3, MTUS1-DT, LINC03007, CARS1, SPTLC1P1, AC092944.1, EIF3B, CENPC,
LINC03036, VSTM2L, MFRP, TRIL, TCF12, CD81, LTF, SPRY4, ENSG00000257878, LRRK1, MIR3976HG, SWI5, LINC01149, ENSG00000244541, ENSG00000261265, ENSG00000237301, RNU5F-7P, THOP1, SSTR1, AC009269.5, AC020934.2, RAB28, KANSL1L, CILK1, SOCS2,
SIGLEC17P, XKR9, SAMD4A, RANBP17, TLN1, ENSG00000275406, CCDC179, DCBLD2, ENSG00000225813, ZNF350, MRPL19, STRA6, ENSG00000257839, SLC9A2, METAP1D, COX16, DOP1A, CPXM1, ZBTB46, AC027644.3, NAALAD2, ENSG00000233456, CDC42EP2, WDR47, ENSG00000280280,
GORAB, C15orf62, HIF1A, ARHGAP10, ENSG00000228323, FNIP1, MAPK1IP1L, NUDT17, AC093388.1, RPRD1A, ENSG00000276428, ACP3, RPLP2P4, RNF7, AC008083.3, NOP56, ZSCAN5A-AS1, TNS2-AS1, RN7SKP11, IP6K2, FSCN3, KPTN, TIMM17B, CCDC86P2, MRPL9,
MLKL, GFOD1, GMNC, NTN1, RPL23AP18, LINC01350, RNU6-769P, B4GALT5, PPP2R5A, ENSG00000240524, PSMA1, TMEM263-DT, PGLYRP2, PRDM2, RPS15AP11, PNMA8A, RPSA, FAM117A, ENTPD6, ZMYND19, ENSG00000227540, NYNRIN, MMP24OS, AC005342.2, CICP12,
LOC105372990, SPRED2, NCBP2-AS1, TBX5-AS1, ENSG00000256678, CATSPER2, MIR425, LIN7C, AC104985.1, ZNF385D-AS2, MIR550A3, ENSG00000236751, CRADD, KPNB1, FLVCR2, PCMT1, RNU4-26P, STOX1, RPP38, MS4A3, RARS2, EHBP1, DLX4, PROSER3, ANXA2,
SARS2, SYT9-AS1, RNU6-471P, HTR1A, ENSG00000275011, SLC17A9, DOK3, GPR84, C19orf25, ENSG00000267166, SNORA70G, ENSG00000280308, C1orf50, ENSG00000256632, ENSG00000269580, NAA50, CEP126, C12orf56, HEPN1, AC095059.1, POLDIP3, MAP6D1, DBNDD1, MIR548AL, GABARAPL1,
SMG9, ABCA15P, ESPNL, TMPRSS4, SLC47A1P1, RPS27AP4, CBX7, PTGIR, ITGBL1, RNU6-911P, XPO7, POMZP3, RIOK1, LRRC8A, AC016229.2, ENSG00000262222, AC004817.3, RIMS2, ST6GALNAC6, ZNF611, ZNF236, SNORA7A, DSCAM, EDEM3, COG6,
DNMT3A, ATP2C2-AS1, ENSG00000229647, RPS2, SLC12A2, P2RY14, NFYB, CFB, TAPT1-AS1, WDR43, ZNF767P, ODAD4, TSSK3, FBXL12, KCTD17, GPC4, TANGO6, AC006960.2, SNORA71D, NEK4, RNF138, MAN1C1, N4BP2, ENSG00000235701, FUT5,
TUT7, CNPY3, ANKRD37, AL080251.1, PPP2R1A, AC004160.1, MRPL16, HNRNPAB, ENDOG, SMARCD2, RPS15AP1, TACC3, RPS10P3, IGKV6D-41, NCKAP1L, LINC02766, SCFD2, GTF2A1, EEF1AKMT1, SAMD10, SRSF3, HNF4A-AS1, PFN4, LINC00964, CMKLR1,
GPSM2, GRB10, NR6A1, RAMAC, FAM50B, PSMB10, ACSF3, CYP2S1, TLCD3A, CAPS, SNORA3A, CD46P1, ZNF852, MAST2, ATXN1L, AC009093.4, LRFN4, ZBTB33, KLRG2, ENSG00000223679, ENSG00000238251, SMS, DIABLO, ENSG00000231762, PPP1R16A,
STK38, TICAM2, ENSG00000270447, H2AC4, PIGB, ZNF646, XYLB, ENSG00000258728, CTSG, RHBDF2, C1GALT1C1L, DYNLL2, AC005324.5, GBX1, RNU4-75P, ENSG00000228078, ENSG00000230882, ENSG00000259162, ZNF784, FN3KRP, ENSG00000222438, LOC105373496, PLA2G15, TMEM105, ENSG00000279906,
CASKIN1, USP37, LMTK1, NAGPA-AS1, GPR176-DT, ZNF627, AF111167.1, CLMN, LOC791091, LOC100419851, ENSG00000264300, SETD9, LINC02052, PSMA4, SECISBP2L, BCAT2, SNORA70E, F3, SLC75A1, LOC100419562, NEDD4, MTA1, ADAM23, SLC12A8, RRP7A,
SAMD14, URB2, CIBAR1-DT, NIBAN2, HNF1B, PEPD, FNDC5, AP000941.1, IQGAP2-AS1, PSMD11, KIAA1549, CIDECP1, XNDC1N, SLC61A1, CFAP210, AL731537.2, SAMM50, SAMTOR, LINC00254, RN7SL653P, NBAS, CD44, MIR4505, ENSG00000234062, PFDN4,
ENSG00000280186, ZNF850-DT, PSMG4, ENSG00000283245, LINC02608, RHOV, CGGBP1, GLUD1, BCL7A, RABGAP1, ANP32D, AGAP2-AS1, RN7SL229P, ZNF23, TRIM52, UBL5P4, NPHP1, LOC107983981, MINDY1, GTF3C6, ENSG00000255292, SETMAR, PRKAB2, CIAO1, RNA5SP244,
AZGP1, MIR3202-2, AL357033.1, KNTC1, PC, AC002511.1, ATP6V0E2-AS1, DDX6, CUBN, AC135048.2, AC103843.1, AC120053.1, ENSG00000250282, JAZF1, DIS3L, SSR4P1, PRXL2B, BX322559.1, ST6GALNAC2, MRPS31, LINC01205, TDRD3, MIR6081, H4C1, TMEM167B-DT,
KRT40, MSL2, KBTBD2, MATN1-AS1, PDCD10, FAR2, CNPY2, ENSG00000261574, TMED2, POP7, EIF3G, DHH-AS1, P4HTM, AL008636.1, ENSG00000235910, HSD17B4, ENSG00000268643, MRPS26, MTF2, MGST1, ZNF155, ENSG00000261779, SUSD1, NHLRC2, EPN3,
XBP1, RUNX2, ENSG00000264179, LINC02809, LOC124909446, HSP90AB1, WDR1, SAPCD2, RN7SKP241, ENSG00000228956, YARS2, AC087289.5, RABGAP1L-AS1, SLC12A3, RNY4, SERPINA2, AC100797.1, RARA, ENSG00000272145, GLTP, RNH1, SERHL, C10orf95, AC139149.1, ENSG00000276116,
PHF3, ENSG00000283228, ABHD14A-ACY1, TXLNG, LOC124904802, BST2, AC091053.2, TBL2, CYB5D1, ENSG00000198211, DRAM1, LGALS12, LOC101928596, RDH5, VPREB3, LYPD8, MED24, RN7SL832P, LINC02650, CEDORA, GEMIN8, PECR, COX17, TMEM147, RNU7-18P,
NOS1AP, ACSF2, KCTD19, ENSG00000213981, SQLE-DT, DAPK3, IL12RB1, ENSG00000093100, TPD52, CTXND2, SLC9A7, ENSG00000237557, ART4, GPR158, NAE1, ENSG00000227036, LOC100129434, CSGALNACT1, RNASE11, ENSG00000283219, DRC4, TEX2, ENSG00000231188, AC016257.1, KANSL1,
ALG1L1P, LNX1, C15orf40, ENSG00000270252, SOCS3-DT, ARPP19, SLC25A5-AS1, ENSG00000250599, AP005202.1, TUSC1, ALOX5AP, ISG15, FCRL5, DLL3, EXOC2, AL121772.3, TRIM6-TRIM34, LOC124900441, SCNN1A, PCDH7, ENSG00000270506, TSNAX-DISC1, AC096588.1, CYP2AB1P, SNORD72,
HMGN1, DENND5B-AS1, ENSG00000257359, UBIAD1, DDIAS, MRPS18C, C6orf52, H3P1, NLGN3, PRRT3, PRDM10, AC116021.1, ACTN1, MAGEA12, OMA1, AC022201.2, TMEM59, CBL, ARSD, AC073842.1, SERBP1, GLI4, MIR3665, AC068880.3, CYP2C23P,
AC084398.2, BAG2, ZMYND15, CASP1, ENSG00000279541, FAM89B, GATA6, MTIF2, PLA2G4F, ENSG00000236505, PRKD2, SURF1, SNX9, AC012150.1, ENSG00000267209, AC012321.1, CYP26A1, KCNQ1OT1, TACC2, DHRS2, DNAJC5, SNX19, CTSV, PPP1R16B, SLC30A6,
AL158151.4, COL9A2, ENSG00000243930, SASH1, PFKM, IQGAP2, ENSG00000224447, ENSG00000256262, SPIN3, FAM171A2, AL691432.2, RN7SL30P, ENSG00000257848, DOT1L, RNU6-693P, LCP2, CSGALNACT2-DT, FAM163B, PMM1, KHDC1, CYB5A, MKNK1, ENSG00000279410, DCLK1, ATP6V1C1,
CDKN1B, SRSF4, RHOQ, EIF4G2, STAR, COPG2, AP1G2, COL25A1, STUM, ZNF608, ENSG00000234695, P2RY1, CTU2, AARSD1, FXYD4, AL133299.1, LINC02550, CD8A, AL451042.1, ENSG00000180071, AC091180.5, AP001437.1, SERF2, AC131956.2, RNU4-23P,
ENSG00000258620, PDGFC, NR0B2, CBLN2, TEKT3, ACSM4, DMTF1-AS1, ENSG00000244561, MARCHF2, ENSG00000232265, R3HDM4, MINPP1, ENSG00000273433, LOC112268198, ENSG00000253290, UFSP1, AC078906.1, NDUFB10, AURKA, ZNF215, ENSG00000238755, MIDEAS, IKBIP, LINC01623, NDUFA7,
ENSG00000245958, AL590705.1, LINC02369, ENSG00000197376, BTG4, AADACL4, ENSG00000256128, OXR1, AC018653.1, PPP1R3D, ENSG00000264714, MYO5C, ENSG00000283249, TBC1D10C, TMPO, FZD4-DT, LINC02168, AL392083.1, ALDH1A2, GPR17, RPLP1P3, PTBP3, PTPRA, YWHAH-AS1, LOC124903587,
AC126177.8, AC024361.3, NOP9, ARMC1, MIR3119-2, AC008572.1, RFC2, COMMD4, ENSG00000257052, ENSG00000230731, ARSD-AS1, DNMBP, ENSG00000232830, AC022364.1, C2orf92, ENSG00000270966, MIR7973-2, AC107241.1, TNFAIP6, CDR2L, UBTFL10, SYCE1L, CCDC122, RPL31P13, CSMD1,
RNVU1-7, NUF2, CACHD1, ENSG00000256969, MIR3194, MS4A1, ENSG00000223908, GTSE1-DT, HOXB9, MIR3912, PREPL, ENSG00000243349, LOC105372430, CATSPER2P1, GNAZ, PCBP1-AS1, HP, AL646090.1, ELAVL2, ENSG00000280987, ASGR1, RNA5SP270, RALA, LINC03033, ENSG00000269549,
NAP1L4, STX1A, ENSG00000258051, IL36RN, MED15, SLC49A3, RNU1-155P, SMAD9, TTC39A-AS1, AC084211.1, TNIP3, C15orf61, HVCN1, SIAH1, MIR548AR, TMEM9, ENSG00000277914, FAM174A, PPP1R12C, ENSG00000214289, ENSG00000248578, ITGA11, MIR152, RN7SL555P, AC022306.2,
CTPS2, ENSG00000279354, CALD1, PAK2, LIN28B, CPEB1-AS1, MIR194-1, DIRAS2, INSM1, LINC00589, UMODL1, TMEM126A, PET117, PTTG1IP, ENSG00000267385, AC010336.2, TNPO2, RNU6ATAC33P, GAB3, ENSG00000267634, AC027277.2, TRPV3, UBASH3A, PMP22, ENSG00000267408,
FUCA1, LINC01587, LOC102723364, CRYBB2P1, RASGRP2, DCAF16, ENSG00000259424, AP000640.1, PRR5-ARHGAP8, BUB1, ZSCAN9, BAZ2A, FOXRED2, SEMA7A, PLCG1, CHST2, ENSG00000279329, EHMT2, IKBKG, HNF4A, OLFM2, DTNB, EIF4E1B, CAPN11, ANKRD62P1,
RIPOR3-AS1, FAUP3, ENSG00000257327, FGF5, ANKRD11-AS2, NOP14, ENSG00000227038, ZNF273, TNFAIP1, ARSB, ITPR1, SCAI, CCT8, CEP250, PRSS16, ENSG00000233780, CLSTN2, MAPKAPK5, DOCK7, RNU6-480P, AC006041.1, CGNL1, NFXL1, ENO1P3, ST7-OT4,
PDCD6IPP2, ZNF133, TENT4A, CYP2C8, ENSG00000262692, AC026333.4, Z82185.1, AC004830.2, HOXC10, KREMEN1, LOC100128210, ENSG00000262772, KCNMA1, DNAJC3, ENSG00000279441, NKTR, AC004854.2, DLX2-DT, NOG, AC020659.2, ENSG00000250727, DCUN1D5, PIK3R4, UBXN7-AS1, CCDC15,
ENSG00000251161, ENSG00000196741, HEATR4, ARL4D, PPIAP45, HSPD1P7, CHD6, GLRX, MIR9-1HG, DHX38, CES5A, AL136982.7, AC018521.4, VWCE, TMEM232, TIAM1-AS1, AL009181.1, NDEL1, PADI1, ADRB2, VASH2, HECW1-IT1, RPAP2, KRTAP5-9, AC007687.1,
STARD3NL, AL162171.1, MIR3691, KCNK5, ENSG00000219150, ZNF814, AL162595.2, ENSG00000219532, ZNF71, DHRS4-AS1, OR2A14, ENSG00000257231, ZNF592, AC074286.1, ENSG00000227203, UBQLN1-AS1, STK35, AL442067.1, RTBDN, LRPPRC, SDK2, ELFN1-AS1, SMG7-AS1, TMCC1-DT, SNRNP70,
PRKG1-AS1, IRGC, LINC00501, PRPF4, AMER2, MAP3K1, BHLHE40-AS1, CACNG2, ENSG00000259286, ENSG00000223503, ELOAP1, MCM3, STK40, ENSG00000206144, SP100, AF230666.1, AC068790.6, EFNB3, TMEM45A, MST1R, LEKR1, ENSG00000260519, PTGES, EDEM1, RCAN3,
GNG12, CCDC33-AS1, AL353801.3, NOP10, GARNL3, THADA, TP53BP2, ARHGEF40, SCN9A, CREM, ENSG00000230526, GRAP, NMRK1, AC005540.1, ENSG00000278954, XPOT, TMEM161B-DT, CAMK2D, GLIS2-AS1, HES2, AL391645.1, NPHP3-ACAD11, LRRC71, SALL4P1, DPYSL3,
ENSG00000213904, PUS1, NELL1, HTR6, AC117394.2, FAM234B, WSCD2, ENSG00000224620, CEP135, REN, BABAM1, AC104463.1, RN7SL471P, AL021878.2, POMP, HIRA, MIR3178, ADSS1, SLC38A12, AP2B1, TCF19, ELOVL3, TMED7-TICAM2, MIR4645, GSAP,
NTMT2, MTND4P1, ENSG00000272834, SHARPIN, LPP-AS2, ARHGAP25, ENSG00000226405, UAP1L1, TRAF4, WDFY3-AS2, UBE2J2, CCDC136, ENSG00000213816, AC124067.1, SLC35A4, ENSG00000223813, AGO1, EXO1, AC090044.1, LOC107984010, RNF220, CFD, DBR1, ENSG00000259215, LINC01686,
TTC16, PDE2A, ENSG00000225118, RNF213-AS1, NDRG2, ATP5F1B, ARNT2-AS3, FBXO3, EXOSC2, LINC01410, ARMC10, IFT74-AS1, LOC105371773, RALGDS, ENSG00000272710, ENSG00000271991, ZNF283, LOC105379178, TRDD3, MAPK8IP2, DEF6, AC092171.4, RPL7AP38, IL12A, AC008764.5,
LCMT1-AS1, ELAVL1, CDK5RAP2, PFKFB2, AGAP11, LINC02037, HAAO, LRP4, ENSG00000243300, HRG, SEMA4C, LINC01484, ENSG00000230161, SOD2, AC009560.1, ENSG00000279698, TNFSF10, SEC61G-DT, ENSG00000259054, SEMA6B, ADPRS, RPL36AP46, ENSG00000260658, PDE4D, KCNJ2,
RPS20P28, PAQR9, RNU6-1219P, RAB1B, PON3, GCSHP2, MEIG1, DGKE, ENSG00000246877, COQ2, ADAT3, TMTC4, ANK3, CALR3, RCAN2-DT, CSE1L, DTX4, CIMAP1B, ARF3, FBXO22, SUPT7L, SPRTN, ENSG00000240454, RUVBL1, YIPF5,
SLC7A5, AL160408.5, STX4, ENSG00000260018, RNU6-1213P, TGFBI, MALL, ENSG00000281010, GNL3L, FAM8A1, FXYD6, HSPE1P24, MIR4665, ADGRF4, HNRNPA2B1, FBXO31, AC012358.3, AC023908.1, PRR15, ATP6V1A, SPINDOC, SLC6A4, SNORD52, PUF60, RNASE6,
AC124283.1, RNPC3, ZNF626, FMO5, OASL2P, ENSG00000111671, RNF149, FABP3, TDP1, EVA1B, LINC00861, PCYT1B, BLVRB, FAM53B-AS1, PGK1, SUCO, SNORD83A, TRAF1, CARMIL2, AC116351.2, AL157762.1, HES4, CADM1, PPL, OSMR,
MECOM, HBD, LXN, AHCTF1, RNF182, TBKBP1, ENSG00000258446, GRN, C3AR1, UBR7, PPRC1, AC079763.1, C9orf163, C3orf70, HAVCR1, FOXN3-AS1, BCAR1, AC012506.2, ZFHX3, Z95114.1, SPI1, CCNP, CMTM2, AP4B1, AL583839.1,
CATSPERZ, LCN10, AC023509.3, CFAP65, SPECC1-DT, ENSG00000255121, TCF7L1, ERN1, ST8SIA6, PARL, KIAA0930, BCCIP, SLC12A2-DT, RP9P, KCNIP3, SAMD13, RHCE, HNRNPH3, FAM86DP, MIR181A2HG, PPP4R3A, HACL2, TTC7A, LOC124905166, TRBV20-1,
SNRPGP18, ENSG00000259088, HELLS, VTCN1, SOX2, B3GALT1-AS1, ACTG1P25, TPM1, ENSG00000258186, TTL, PRKAR2A, MCUR1, ENSG00000259288, F2RL3, ENSG00000196605, AMH, ENSG00000233058, UBAP2, FBXO45, ZNF677, FOXP2, GPR155, AP2A2, CTBP2, DUS2,
SLC71A2, LOC105372705, ENSG00000244657, JUND, FAM86C2P, KLHL35, AL390760.1, LINC01426, STXBP6, CDKN1A, ENSG00000261759, PRKCSH, FBXO15, MPZL3, CCDC61, CTDP1-DT, KANK2, DCDC2B, WASHC2A, HTR2B, ENSG00000227398, ENSG00000269954, PPP6R2, LINC01235, ENSG00000279119,
AC012508.2, RPL32P29, PMS2P3, PNKD, LOC105371757, ENSG00000241592, ENSG00000267032, PACC1, ZNF473, RPS11P5, LZTS2, KCNS3, RNU1-39P, MIR4490, ENSG00000226853, MALAT1, FBXL6, CSTA, ENSG00000253667, CPE, SVIL, LINC02068, NAP1L1, ATP1A1-AS1, EIF1,
AL355870.1, LGALS14, HK2-DT, HNRNPA1P23, RPL7AP83, AC022447.3, TMBIM1, ENSG00000227773, ZBTB22, MGST3, TMEM67, PSMD14, LHX1, HTR3E, SCAF8, RNU4-71P, TMEM191A, TSNAXIP1, RPL18A, SPATA17, ARG2, TUBGCP4, GLYR1, MIR199B, NUDT16,
TCEAL4, UNC119B, CD24P5, LCORL, RNU1-124P, HERC5, FOLH1, PLCXD3, NPRL3, ENSG00000224822, HRH3, LINC00689, PUS10, ACTG1P22, RNA5SP224, GPHRB, ZMAT5, RNGTT, IL6ST-DT, AL031767.1, SETD3, DNAJB2, NAPEPLD, MYOZ2, ENSG00000255663,
MLLT10, NUP85, ADAMTS13, AC100778.2, DYM, AP003068.1, MED20, SNTB2, CAV1, AC092354.1, QPRT, SLC3A2, ZNF654, NECAB1, TLE5, ZNF844, DNAI4, COL26A1, EMBP1, CALCRL, TBPL1, ENSG00000206417, SPATA31J1, ZNF408, AL513285.1,
KLF17P2, STK4-DT, ENSG00000280225, MCUB, LINC01504, PTPN21, PRR15L, NME3, TOR1A, LOC105370777, PAPOLG, LOC124902923, MFSD6, CHN2, LEF1-AS1, AL365356.4, KRT31, ENSG00000266575, TASOR, RAB3A, CFHR3, ACTL6A, EIF3J-DT, SOX18, ENSG00000188460,
ENSG00000251569, KLK13, TACR1-AS1, TGFB1, GRIN1, LSG1, ENSG00000280311, AL033528.2, CHGB, RNU6-1040P, LOC124900516, ZNF568, SLC46A1, ATG7, NUB1, ENSG00000215367, TNIP1, SNORC, RNF207, NDUFAB1P1, ENTPD2, AC099681.2, MANBAL, SNAPIN, RTEL1-TNFRSF6B,
NHLRC3, AC124861.1, RNU4ATAC2P, DHX58, HOXC5, ENSG00000277427, AC022778.1, POLR3A, LDAF1, GUK1, ENSG00000256861, AC097358.2, LRATD1, LINC00901, MVB12A, TACR1, SNORD48, AL662844.4, SF3A3, CPVL-AS1, ENKUR, SOD1, MDFIC, TAT-AS1, ENSG00000217718,
SYVN1, TIMP4, TMEM209, LINC01068, AL442128.2, LINC01252, CTNND1, RNA5SP331, ENSG00000232546, ENSG00000273184, NBPF11, PSMG3-AS1, DPT, AKR7L, CUTA, SPDL1, ENSG00000233444, TMEM94, HSD17B6, ANKRD34A, ALOX12P2, ENSG00000251050, CHMP3-AS1, SMCO4, AP003119.3,
ENSG00000258184, SF3B3, PSMA2, LRP1B, DR1, AC134312.3, AC005562.1, ENSG00000272801, LOC101928295, UBXN10, MATCAP2, ENSG00000278026, IPPK, RNU6-1195P, TEPSIN, ENSG00000257570, GSK3B-DT, SUN3, ENSG00000231234, ENSG00000255518, MCM8, ENSG00000271853, KLHL38, PHF5A, ENOSF1,
WEE1, ZBTB9, ENSG00000283653, TESPA1, RNA5SP82, RBBP7, ENSG00000261431, ENSG00000259059, ACO2, PMVK, ATP6V1G1, FTCDNL1, TPX2, IBA57-DT, ADM, ZNF433-AS1, ENSG00000246095, SNORA48, PRX, ENSG00000256637, AC004477.2, SMARCA2, MYRF-AS1, TMEM191B, ENSG00000253952,
AC092171.2, KCNJ6, TSTD1, PTGDR2, EDN1, ENSG00000283352, ENSG00000243501, CHCHD6, UBA5, SLC39A1, ZNF280C, S100A13, ENSG00000279369, DCPH1, YAE1-DT, RNU6-237P, CAMK4, PHF12, TNNI2, ENSG00000261348, TMEM33, ENSG00000246898, PTPN23, LINC01704, NAA80,
ENSG00000231894, LINC02172, EHMT1, U47924.1, RTL8C, ENSG00000279306, AK1, ENSG00000239203, AC107373.2, RTN4RL2, CYP8B1, AL356414.1, ENSG00000269139, OBSCN-AS1, TYW2, AP002815.1, HNRNPM, LRRC37A, EVI5L, ENSG00000237074, MNAT1, WDPCP, AP003498.1, SYT6, AC005342.1,
SNRPG, C2orf42, ZNF135, ENSG00000229334, NOTO, UBXN10-AS1, MUS81, RSAD2, CD34, FAHD1, RPL8, USB1, NFIA, ENSG00000265451, ENSG00000248693, CACNA1A, RAB23, TDG, AL031848.2, H2BC26, LINC02611, PAX8-AS1, ADRA1A, RAB44, DLG3,
ENSG00000272277, OR2I1, ENSG00000279378, ENSG00000282024, ENSG00000258675, LOC642474, ENSG00000230612, RPS23P10, USP54, SATB1, BEGAIN, HEBP2, RNA5SP432, PRR29-AS1, ENSG00000254119, ABCA10, PAQR7, ZNF56P, ENSG00000230323, ENSG00000244461, SPECC1P2, QTMAN, TINAGL1, C1R, LINC00957,
AC005332.1, SLC25A6, ZSCAN26, ENSG00000242244, TDRKH-AS1, MIR200CHG, RNU1-65P, ENSG00000272694, NUP62, EEF1B2P8, ENSG00000269388, DCTN3, TUBAL3, ENSG00000271335, LOC127814295, CIMIP2C, ENDOD1, FMR1-AS1, COLGALT2, ENSG00000223741, KLF7, SH3BGR, LOC101927018, IGLC1, GJB3,
CXorf38, CKMT2-AS1, NDUFB2, TIGD4, SH3PXD2A, AL592166.1, ENSG00000267185, ENSG00000267170, C5AR1, LOC124902453, GSTZ1, ENSG00000200084, ENSG00000257097, ADGRE3, CNN2, ARHGAP12, EYA3, RAB2A, LOC124900243, ENSG00000226212, SNX12, LURAP1L, ENSG00000260233, CATSPERB, ZNF600,
ENSG00000270562, ENSG00000259021, SNORA77B, ZFP14, HELQ, GABARAP, RPS2P35, TANC2, PIK3R5, MAEA, HNF1A-AS1, DAG1, MVB12B, SOCS5, ENSG00000223920, VPS25, CA13, ZNF28, ANKRD53, WDR35-DT, PI16, FAM181B, AC051619.6, AC012615.1, AL139246.5,
ZIC2, RN7SL1, AS3MT, ZNF786, HRC, IL7, SNORD15B, CSRNP3, KRT7, AKR7A2, LINC02920, SP5, ENSG00000269242, ZNF574, ENSG00000225122, ENSG00000223508, OAZ1, AL512408.1, FAM50A, KCNJ11, RNA5SP18, YPEL3, LINC01969, SYT4, ENTPD7,
AC127496.6, PARP6, HAGLR, IL12A-AS1, AC108025.1, ENSG00000283321, MIA3, ENSG00000221031, MIR193BHG, AC126696.1, AC093503.1, MARCHF7, AL592430.1, ARPC5, CCDC134, MAB21L3, ZNF563, HIP1, ADAP1, OTULIN-DT, LINC03013, LINC02511, PFN2, HSPE1, MITD1,
SNRPD1, ENSG00000227227, ENSG00000158169, SHC2, NUDT13, HEXIM1, PIGH, DCAF15, SOX21, ENSG00000235790, TTLL1, NKX3-2, MIR4766, DDOST, GPNMB, NTNG1, COX6B1, SETD2, ENSG00000258511, ZC2HC1B, ENSG00000273432, DYNC2I2, H2AZ1, ENSG00000261886, RNASE7,
JPT1, NR2F6, RAB17, SIRT2, UQCC6, LITATS1, GCNT3, ENSG00000256108, ENSG00000272677, JAKMIP2-AS1, RPLP0P2, SMN2, TLE1-DT, SULT6B1, RGS2, TIMM29, ENSG00000270344, MIR4710, AL161937.1, ENSG00000252425, RAD1, TRAJ29, AC022166.2, ENSG00000273341, CRACD,
AC103724.3, PFKFB3, STYK1, ZFP36, NF1, IGDCC4, AL360012.1, BRI3BP, PROM2, GCC2-AS1, ENSG00000259370, ZNF382, ENSG00000237854, KDELR2, C22orf23, SLC66A1, LOC124900245, DNAAF8, HDAC8, ENSG00000239395, NDP, LDHC, CENPE, PASK, LOC124900198,
CTSH, ENSG00000228933, AC008764.2, LINC02623, CCL3-AS1, ENSG00000270673, SUZ12, AL359232.1, AC015802.5, SWT1, AP001363.2, LY86, POP4, AP004609.3, ASAP1, SCARNA17, BTG3-AS1, PCYOX1L, ENSG00000247373, FIRRE, TMEM271, LOC100419318, ZNF625, ENSG00000228835, COL7A1,
MIR4487, INCENP, ZNF385C, PDZK1, KEL, ENSG00000230593, ENSG00000266227, CMC4, USO1, UICLM, SNRPC, PHF20, PDCD2L, LINC02492, ENSG00000227110, AC018761.2, PSMD12, LOC105371899, EIF2AK3, SMARCE1, VBP1, MIR7849, AL731563.2, ENSG00000272734, AL121578.3,
MED18, TRIOBP, AC005920.4, MED19, BRINP3-DT, COQ7, ZDHHC9, CUTC, MNDA, LINC01278, TEX54, ENSG00000177337, FGF12-AS2, CDC42EP4, AGO4, NES, RBM22, RNF216P1, CISD3, RN7SKP94, UBA52, CD2AP, OGFOD1, ENSG00000267142, DSP-AS1,
AC135050.5, OR10AA1P, DGUOK-AS1, ENSG00000176222, USP38-DT, WDR89, GSN-AS1, ENSG00000213144, COPG1, SIRT6, ZNF560, CYP27A1, RNU6-637P, ENSG00000223349, LINC00351, STOX2, HCFC1R1, ENSG00000228525, USP7, SLC2A5, GGH, MARS1, SNAI3-AS1, TNFRSF10A, NGRNP4,
AC114401.1, HOXA1, RPS10P20, DDIT4-AS1, C1QTNF12, EBLN3P, ATP13A1, ZNF695, DGCR6L, ENSG00000256073, CLTCL1, TFE3, CD93, TLR8, AC027682.6, AC124067.4, ANKRD36BP2, LOC102724719, AC010271.2, NOL12, ENSG00000224896, FOXA2, BICD1, MIR548AQ, LINC02742

Factor: KDM1A (lysine demethylase 1A)
